Organism: Homo sapiens
Source: ChEA3 tissue library, osteoblast
Content: genes co-expressed with the factor in samples of this tissue

Co-expressed genes (300):
CENPF, NUCKS1, ASPM, FITM1, CENPE, MKI67, KNL1, RP11-551L14.8, ANLN, VASH2, HAND1, LAD1, SOX8, FXYD6, KLHL40, DUX4L13, GH2, IGHVII-65-1, NNAT, NPY5R, MAGEA2, NOP56P2, SLC35F1, KCNQ2, NEURL1B,
MYO18B, KIF14, NRAP, SAGE1, MYH7, TNNT2, MYBPC1, LMNB1, AC006022.4, AF238380.8, FAM166AP1, FGF4, FIGLA, IL6RP1, MS4A13, OR7E83P, RP11-230C9.1, RP5-1100H13.3, RP5-831C21.1, SPIC, TRIM49D1, YY1P1, AVPR2, TNFRSF13C, TNNI1,
RP11-320N7.1, KIF23, MYOG, XAGE1A, HS3ST5, ILF3, ADGRA1, BPIFA1, CHRND, MYMK, GATA4, OR10R3P, C6orf15, MYF6, BSN, GPR179, CKAP5, SMYD1, PRRT4, GATA5, F13A1, PAX7, MYF5, IRS4, ASB5,
MEPE, DUSP13B, VGLL2, AC006548.26, AC073464.11, AP000362.1, CASP1P1, CH17-60O17.1, CH17-60O17.4, CTD-2272G21.1, CTD-2526L21.2, CTD-2587H24.4, CTD-2651B20.2, CYP4F32P, DUX4L10, DUX4L11, DUX4L14, DUX4L15, ENSAP3, FAM8A3P, FGFR1OP2P1, GKN3P, HBZ, HMGB1P29, IGHV3-42,
IGHV3-79, IGLV3-29, IGLV7-46, KRTAP8-2P, LA16C-349E11.1, MGAT2P1, MRPL50P1, MTCO2P4, MYCLP2, NCOR1P3, OR8S21P, PPP1R26P3, PPP1R2P5, RP1-66C13.4, RP11-1149M3.2, RP11-130N24.2, RP11-16F15.4, RP11-179A10.3, RP11-197B12.1, RP11-294C11.11, RP11-294C11.3, RP11-300I6.5, RP11-366M4.14, RP11-408E5.4, RP11-432M8.19,
RP11-544M22.3, RP11-636N17.1, RP11-983G14.2, RP4-607J2.1, RPP40P2, SSR1P2, TRBV12-2, TRIM43CP, TRIM51BP, UGT1A5, USP17L12, USP17L21, VDAC1P12, VN1R91P, GAGE12C, GAGE12D, MAGEB2, RPL7P3, UNCX, MYOD1, SHD, RP1-302G2.5, RP6-24A23.6, LHX6, MYL2,
MYL11, ACTB, RAPSN, MSTN, KHDRBS1, NCAPGP2, POU4F1, ELAVL2, WT1, CDH15, NKX2-1, BECN2, PRF1, TAC3, UTF1, EPHA7, RBFOX1, RP11-415I12.2, RP1-85D24.1, MYL1, PRAME, GABRA3, ACTC1, UTS2R, SAPCD2,
CIR1P2, FNDC5, LBX1, KCNH2, EZH2, PRR35, L1CAM, SLF2, SGCA, PAGE2, TOP2A, CDX2, TRIM58, P2RX2, HMX1, SBK2, ALPK3, NGFR, HOXB8, MAGEB6, CAMKV, CKM, ACTA1, WNT3A, CHRNA1,
GBX1, NCAPG2, KLHL41, BEND4, OR2W3, SFRP5, HOXB6, HEY1, KIF20B, RP11-723C11.2, NKX2-4, CT45A10, IGLV11-55, RP11-775A1.2, MNX1, HOXB5, MMP9, MAGEA1, FLT4, KLK8, XIRP2, AC144838.2, OR4K3, OR5D3, RP11-261B23.2,
RP11-361M10.4, TRIM53BP, DUSP9, GPSM2, CHRNA4, ESPL1, CIT, MB, CNTRL, PRSS2, CHRNG, CEP55, RAD21, NCAM1, CAV3, FRMPD1, SOX21, KIF11, SP9, TP73, MAPK15, RSPH4A, HOXB9, FOXD3, MYBPH,
CBFA2T3, MYO3A, HNRNPA2B1, SPAG5, GTSE1, GZMB, LBR, TRIM59, ARPP21, NES, MATK, RYR1, GALNT13, BUB1B, TMPO, NSD2, GATM, GPC2, TCF15, AMH, HOXB3, TNNC1, TLX3, CBX5, MUSK,
SUPT16H, IQGAP3, EN2, ACTN2, MPPED1, MGAT5B, CTD-2116N17.1, JPH1, KIF18B, HOOK1, PAGE5, DLGAP5, DMP1, KCNC1, KIF20A, CA3, ARL14EPL, ARL6IP1, DEPDC1B, CSNK2A2, FXYD6-FXYD2, NOS3, KCNJ4, TCERG1, AC079987.2

Transcription factor: SALL3 (spalt like transcription factor 3)
